# recombinase activator activity

Organism: Schizosaccharomyces pombe
Source: Gene Ontology annotations
Aspect: molecular function
Evidence codes: IBA biological aspect of ancestor; IDA direct assay

Binds to and increases the activity of a recombinase.

Genes annotated directly (2):
- mcp7 (protein Mcp7): enables, IDA (happens during meiotic prophase I; part of reciprocal meiotic recombination) PMID:32414915
- meu13 (TBPIP family protein): enables, IDA (happens during meiotic prophase I; part of reciprocal meiotic recombination) PMID:32414915; IBA

Complexes and other annotated entities (1):
- HOP2-MND1 recombination assembly factor complex: enables, IDA PMID:32414915

Identifier: GO:0120230
Parent terms: is a enzyme activator activity
